Organism: Mus musculus
Source: Mouse Genome Informatics, Mammalian Phenotype annotations of single-gene genotypes

Genes whose perturbation gives this phenotype (3):
- Nodal (nodal growth differentiation factor): Nodal<tm2Rob>/Nodal<tm2Rob> PMID:12091315; Nodal<tm1Hmd>/Nodal<tm1Hmd> PMID:12654299
- Zic2 (zinc finger protein of the cerebellum 2): Zic2<iso>/Zic2<iso> PMID:29992973
- Cited2 (Cbp/p300-interacting transactivator, with Glu/Asp-rich carboxy-terminal domain, 2): Cited2<tm1Jpmb>/Cited2<tm1Jpmb> PMID:15750185

Further genes annotated to more specific terms (38):
- Acvr2b (activin receptor IIB)
- Anks6 (ankyrin repeat and sterile alpha motif domain containing 6)
- Atmin (ATM interactor)
- b2b1146Clo
- b2b1249Clo
- b2b1801Clo
- b2b2025Clo
- b2b2101Clo
- b2b2736Clo
- b2b2821Clo
- b2b997Clo
- Ccdc39 (coiled-coil domain containing 39)
- Cfc1 (cryptic, EGF-CFC family member 1)
- Ciroz (ciliated left-right organizer protein containing ZP-N domains)
- Dnaaf4 (dynein axonemal assembly factor 4)
- Dnah11 (dynein, axonemal, heavy chain 11)
- Dnah5 (dynein, axonemal, heavy chain 5)
- Foxh1 (forkhead box H1)
- Foxj1 (forkhead box J1)
- Gdf1 (growth differentiation factor 1)
- gpg2
- Invs (inversin)
- lrm1
- lrm2
- Megf8 (multiple EGF-like-domains 8)
- Mmp21 (matrix metallopeptidase 21)
- Mosmo (modulator of smoothened)
- Nat8f5 (N-acetyltransferase 8 (GCN5-related) family member 5)
- Nek8 (NIMA (never in mitosis gene a)-related expressed kinase 8)
- Nkx2-5 (NK2 homeobox 5)
- Pierce1 (piercer of microtubule wall 1)
- Pitx2 (paired-like homeodomain transcription factor 2)
- Pkd1l1 (polycystic kidney disease 1 like 1)
- Pkd2 (polycystin 2, transient receptor potential cation channel)
- Psme4 (proteasome (prosome, macropain) activator subunit 4)
- Tbc1d32 (TBC1 domain family, member 32)
- tga
- Zic3 (zinc finger protein of the cerebellum 3)

Phenotype: right-sided isomerism
anomaly in the asymmetry of the visceral paired organs (e.g. lungs) such that organs on the left and right side have the morphology normally seen on the right side of the body; this may also be associated with absence of the spleen
Identifier: MP:0000508
Parent terms: is a heterotaxia
Child terms with annotated genes: right pulmonary isomerism (31); right atrial isomerism (18)
